Organism: Homo sapiens
Source: miEAA, NPInter mature

microRNAs (6):
- hsa-miR-1184
- hsa-miR-1251-5p
- hsa-miR-29a-3p
- hsa-miR-29b-1-5p
- hsa-miR-29b-2-5p
- hsa-miR-29c-3p

microRNA set: SLC22A9
